# BMS 470539 dihydrochloride

Organism: Homo sapiens
Source: Probes & Drugs

Targets (4):
- MC1R (melanocortin 1 receptor): biochemical pActivity 6.92; cellular pActivity 7.55
- MC3R (melanocortin 3 receptor)
- MC4R (melanocortin 4 receptor): cellular pActivity 5.58
- MC5R (melanocortin 5 receptor): cellular pActivity 5.36
